# MYB0 (AT3G27920)

Organism: Arabidopsis thaliana
Source: AGRIS AtRegNet

Confirmed direct targets, PMID 19247443 (7):
FASS, TRY, MYB98, AT1G77670, MYBL2, GRL, CDKC2

Confirmed direct targets, activated, PMID 19247443 (16):
ARP7 AT3G50790 AT3G50800 AT5G28350 ATMYC1 CPC CPL3 ETC1 GL2 KCS10 KIS PyrD RBR1 SCL8 SIM TTG2

Unconfirmed direct targets, PMID 19247443 (527):
AT5G03180, AT1G42290, AT5G43530, AT5G22780, UBP8, AT1G58848, PUM10, AT5G33285, AT3G32890, AT1G37060, KUP10, AT1G04830, AT1G66940, AT1G40117, AT5G32517, AT5G34376, AT1G11660, ASG1, AT5G27240, AT1G48490, AT2G13740, PMSR3, SWEET14, AT4G01760, THA2,
AT4G06728, ST4A, AT1G28090, AT1G54950, AT1G67000, AT5G45210, AT5G26260, AT2G09953, DMT2, AT4G20670, AT1G37057, AT2G28400, AT2G15870, AT1G80220, AT5G45640, AT5G41140, CYP78A9, AT3G44713, AT3G33071, AT3G42580, AT2G26500, AT3G46650, AT1G41710, AT5G35805, SUMO2,
AT5G34358, PDS1, MYB15, ATP-PRT1, AT5G32488, AT3G27470, AT1G30780, AT3G42920, AT4G11900, AT3G04540, AT4G06506, AT5G32519, AT4G20590, emb1345, AT1G41930, AT5G33365, AT5G30673, AT3G44267, AT2G12320, AT1G07728, AT1G38158, AT5G28470, AT4G06575, AT4G06734, AT5G23212,
AT3G48209, AT2G12646, AT3G52535, AT2G14940, AT1G32530, AT5G63740, PHR1, AT3G32968, WYR, AT2G07140, AT5G27480, AT3G42252, RNS1, LBD14, AT5G28110, AT3G46668, AT1G46624, AT3G33085, DEG8, AT2G38090, AT4G06730, AT4G04110, iPGAM1, ABCB7, AT3G33083,
AT4G20580, AT3G30885, AT4G06508, AT5G10590, AT4G01455, AT2G07110, AT3G32030, PPCK2, PDIL5-2, AT2G12305, AT4G25400, EIF3A, AT5G32426, AT4G19530, BRCC36A, XTH28, MGT9, AT2G12200, AT5G19050, AT3G52530, ACA6, AT3G29260, EDS16, AT3G29618, AT2G17070,
AT2G10320, AT4G06620, AT5G67350, AT2G12195, RLP3, CLE2, ECA2, AT3G26480, GSTU12, E12A11, AT5G48110, AT3G22160, ABCB4, NCLPP7, AT2G06310, AT1G38450, AT2G15950, TRFL7, AT2G34050, ASB1, AT1G11655, AT2G31050, AT5G28715, AT1G28375, AT5G28484,
BBC1, AT3G52100, AT3G11470, AT5G31736, AT1G30060, AT1G61850, AT2G12470, XGD1, AT2G38260, AT4G10450, AT1G52100, AT1G61740, AT1G54450, ERD1, AT1G03720, AT2G19150, AT5G32490, AT4G10110, AT3G33058, AT3G26782, AHG2, AT3G21755, AT3G04545, AT2G31540, AT4G20560,
scpl20, AT3G48208, AT1G07920, AT5G37880, AT1G58242, AT2G01870, AT4G06626, TRM15, AT1G28260, AT5G20852, AT2G10310, AT1G52120, ATH9, AT1G28190, AT2G03030, SAD1, AT5G34082, AT1G59218, AT3G44262, ATLIG4, AT1G64020, AT5G31572, AT2G34670, AT5G34266, SUMO3,
AT5G43520, AT1G42130, FAR1, AT4G11910, AT4G08610, AT2G33720, AT1G49920, KUOX1, PRA1.G2, AT1G66450, LURE1.5, CDKB2;2, WRKY34, AT1G77370, AT2G09950, AT1G48890, AT1G26350, ETO1, AT5G35730, AT5G30584, AGL92, NFU5, AT4G11870, AT4G04310, SGF29a,
AT3G30875, AT5G06040, AT2G29995, AT3G27965, AT3G25715, AT3G42565, AT1G18120, ARR7, AT2G03000, AT3G29570, AT1G14640, RALFL7, AT5G23130, AT1G54400, CYP81K2, AT2G44800, AT1G52905, ATG13, AT1G56140, AT1G30921, AT5G37080, AT4G12260, TEX1, AT2G07520, AT2G09880,
AT3G43864, AT3G55590, GGT1, AT1G32820, AT3G04550, AT3G27970, AT1G38350, AT4G08050, KDTA, KAT2, SPL7, AT1G34740, AT4G35940, AT2G33710, PRXCB, AT1G64010, AT5G03920, AT5G38275, ERF11, LSU1, AT4G04985, UDG4, AT1G54955, AT5G32125, AT5G55180,
AT2G13390, AT3G47030, AT4G10460, PDE331, AT3G49130, SCRL6, FAF1, AT5G31927, AT2G19140, AT3G10113, AT2G28360, AT1G48510, AT2G26050, AT5G55150, AT1G42365, ABCG39, NAC094, PIP5K9, AT2G04080, AT5G27460, AT1G20940, COR413-PM1, PIRL8, AT1G11700, MIR824,
WRKY22, MPC, PP2-A3, AT2G01720, AT2G06870, AT1G68250, bZIP23, CYP94B3, AT4G01245, AT4G06507, KNAT3, AT1G41790, AT2G12130, AT3G30245, AT3G44970, AT4G04980, FRO4, AT1G51300, AT5G29571, ORP2A, RPL16B, AT3G18880, AT4G28550, MAD1, AT2G12475,
AT3G10890, AT1G52320, AGL67, AT4G29530, AT5G34985, NAPRT1, AT4G20640, KCS3, AT3G12710, AT5G02890, AT4G07806, CI51, AT1G58245, AT1G35700, AT1G57850, DUT1, AT4G20530, AT1G66920, NHL25, AT4G20540, AT4G01780, AT1G36035, AT3G49020, AT5G06180, MUR3,
AT2G06303, AT4G03790, SUN2, AT2G06917, CYP96A13, AT1G46552, AT2G06920, AT1G66440, AT1G40115, AT1G52900, AT2G28370, AT2G31040, AT5G08540, AT5G60760, AT4G15140, AT1G71695, IQD31, SFP2, TCX2, LACS3, AT4G18720, AT2G34040, AT5G37145, AT1G31355, AT1G35210,
AT5G54400, LOL1, AT4G30150, AT2G10735, AT1G77940, AT5G32293, AT1G35590, AT2G01560, RLP39, ARPC1B, AT5G64572, AT3G32020, AT1G54520, AT5G53110, AT5G44000, AT5G32513, AT3G43307, AT4G20630, AT2G07130, AT4G20610, AT4G06574, MYB96, AT3G47010, AT5G29975, AT5G53740,
PUP16, AT5G23910, AT5G53730, AT1G66930, AT3G44955, AT2G12650, AT1G40093, AT5G44300, XTH1, RHD2, AT2G33360, AT4G18725, SERK5, ZFP7, AT1G69990, AT5G24870, AT3G43410, MDAR4, AT1G51830, JASON, ING2, ACLA-2, AT3G19340, AT4G11440, CYP81K1,
AT5G32512, AT4G24090, AT5G05985, AT2G32275, UBC30, AT3G06410, AT2G40095, AT3G15470, AT1G63920, AT2G28080, AT4G37950, AT5G28712, AT1G80120, AT5G61390, AT3G30663, RAD51, AT2G47010, AT2G06875, AT4G34760, AT5G32179, AT5G60680, AT3G24927, AT4G20600, AT3G42922, AT4G20550,
AT3G52072, AT1G37045, AT2G12210, AT2G26810, EXPA24, AT4G30130, AT3G08030, AT4G18500, AT1G08220, LRL1, AT3G19360, AT4G07430, AT5G23900, AT3G42803, U2AF35B, AT3G17920, PRA1.A2, HR3, NRT2:1, AT5G35000, AT5G17725, CYP704A1, MEF14, AT2G19700, FIB1,
AT1G32690, AT3G30665, NEK1, Tic62, AT4G06509, AtMYB103, NCED6, RGXT1, AT1G42375, AT1G67010, AT4G12980, AT4G06576, AT1G41700, AT4G04300, AT2G07120, AT5G16930, AT2G06880, AT5G36300, AT2G34060, AT1G58090, AT4G20570, AT3G26800, AT4G26450, SCRL1, JAZ4,
AT5G45510, AT2G26360, AT5G52580, AT1G16740, AT4G24100, AT3G55520, AT5G17590, AT3G24210, AT4G00905, AT5G31945, RVE1, AT4G20650, BGLU12, AT4G20620, AT5G32402, AT1G63300, AT5G43930, AT1G33950, AT4G05556, AT1G41775, AT5G59616, AT1G32360, 5PTASE11, AT4G07350, AT4G08375,
WRKY18, DTX1
